# female meiotic nuclear division (GO:0007143)

Organism: Mus musculus
Source: miEAA, GO Annotations indirect mature

microRNAs (33):
mmu-miR-1192, mmu-miR-122-5p, mmu-miR-139-5p, mmu-miR-181a-5p, mmu-miR-24-3p, mmu-miR-302c-3p, mmu-miR-3089-5p, mmu-miR-3100-3p, mmu-miR-3106-5p, mmu-miR-338-5p, mmu-miR-339-5p, mmu-miR-342-3p, mmu-miR-3475-3p, mmu-miR-362-5p, mmu-miR-377-3p, mmu-miR-3961, mmu-miR-466f-3p, mmu-miR-466f-5p, mmu-miR-466q, mmu-miR-467f, mmu-miR-495-3p, mmu-miR-5114, mmu-miR-5133, mmu-miR-542-3p, mmu-miR-546,
mmu-miR-664-3p, mmu-miR-669c-3p, mmu-miR-669m-3p, mmu-miR-672-3p, mmu-miR-704, mmu-miR-743a-3p, mmu-miR-743b-3p, mmu-miR-743b-5p
